Organism: Homo sapiens
Source: ScType database
Tissue: Immune_plus

Expressed markers (32):
- IL5RA (interleukin 5 receptor subunit alpha)
- ITGAX (integrin subunit alpha X)
- MPO (myeloperoxidase)
- SPN (sialophorin)
- CD63 (CD63 molecule)
- CD25
- FCGR3B (Fc gamma receptor IIIb)
- KIT (KIT proto-oncogene, receptor tyrosine kinase)
- FUT4 (fucosyltransferase 4)
- CCR3 (C-C motif chemokine receptor 3)
- PTPRC (protein tyrosine phosphatase receptor type C)
- CD14 (CD14 molecule)
- CD24 (CD24 molecule)
- CXCL8 (C-X-C motif chemokine ligand 8)
- LYZ (lysozyme)
- CD9 (CD9 molecule)
- MNDA (myeloid cell nuclear differentiation antigen)
- AZU1 (azurocidin 1)
- CD33 (CD33 molecule)
- CTSG (cathepsin G)
- CSF2RA (colony stimulating factor 2 receptor subunit alpha)
- HLA-DR
- Fc-epsilon RI-alpha
- CD44 (CD44 molecule (IN blood group))
- ENPP3 (ectonucleotide pyrophosphatase/phosphodiesterase 3)
- ANPEP (alanyl aminopeptidase, membrane)
- IL3RA (interleukin 3 receptor subunit alpha)
- CD32
- CEACAM8 (CEA cell adhesion molecule 8)
- SIGLEC8 (sialic acid binding Ig like lectin 8)
- ITGAM (integrin subunit alpha M)
- CD69 (CD69 molecule)

Cell type: Granulocytes, Immune_plus
